Organism: Macaca mulatta
Source: Gene Ontology annotations
Aspect: biological process
Evidence codes: IBA biological aspect of ancestor; IEA electronic annotation

Genes annotated directly (3):
- PRKAG2 (protein kinase AMP-activated non-catalytic subunit gamma 2): involved in, IBA; IEA
- PRKAG1 (protein kinase AMP-activated non-catalytic subunit gamma 1): involved in, IBA
- PRKAG3 (protein kinase AMP-activated non-catalytic subunit gamma 3): involved in, IBA

Genes annotated directly: involved in, IEA (8):
- EP300 (E1A binding protein p300)
- SLC2A6 (solute carrier family 2 member 6)
- JMJD8 (jumonji domain containing 8)
- ZBTB7A (zinc finger and BTB domain containing 7A)
- EIF6 (eukaryotic translation initiation factor 6)
- ARL2 (ADP ribosylation factor like GTPase 2)
- HIF1A (hypoxia inducible factor 1 subunit alpha)
- OGT (O-linked N-acetylglucosamine (GlcNAc) transferase)

Further genes annotated to more specific terms (24):
INS, TRIM63, APP, MLXIPL, P2RX7, PRXL2C, PFKFB2, PFKFB4, PFKFB3, FBP1, PFKFB1, PSEN1, NCOR1, PRKACA, CBFA2T3, PPARA, ACTN3, INSR, SIRT6, HDAC4, FLCN, SRC, IGF1, C12orf5

GO term: regulation of glycolytic process
Any process that modulates the frequency, rate or extent of glycolysis.
Identifier: GO:0006110
Synonyms: regulation of glycolysis involved in cellular glucose homeostasis
Parent terms: is a regulation of purine nucleotide catabolic process; is a regulation of generation of precursor metabolites and energy; is a regulation of carbohydrate catabolic process; is a regulation of ATP metabolic process
Regulates: regulates glycolytic process
Child terms with annotated genes: negative regulation of glycolytic process (12); positive regulation of glycolytic process (13)
